GO term: autophagosome membrane docking
Species: Danio rerio
Database: Gene Ontology annotations
Description: The initial attachment of an autophagosome membrane to a target membrane, mediated by proteins protruding from the membrane of the vesicle and the target membrane. Docking requires only that the two membranes come close enough for these proteins to interact and adhere.
Identifier: GO:0016240
Synonyms: autophagic vacuole docking
Parent terms: is a organelle localization by membrane tethering; part of autophagosome maturation
Aspect: biological process
Evidence codes: IBA biological aspect of ancestor

Genes annotated directly (1):
- atg14 (autophagy related 14): involved in, IBA
